Organism: Homo sapiens
Source: ChEA3 tissue library, muscle
Content: genes co-expressed with the factor in samples of this tissue

Co-expressed genes (300):
BNC1, CD200, LRP2, PTPRF, JPH4, SFRP5, TFPI2, KLK5, ENC1, CFI, CES5AP1, PLEK2, WNK4, EPS8L1, CXCL1, KB-1269D1.8, ANXA10, STXBP2, FAM171A1, SPRR2F, NPHS1, KIRREL2, MYRF, RNF145, ITLN1,
SNCAIP, TBX18, IL37, ARF3, GPR4, GATA6, EPHB2, EDNRA, TMEM132A, ADGRF4, FZD1, PLS3, CDK14, NT5DC2, RIPK2, CALN1, STK26, TAFA3, RHPN2, ATP2C1, CKAP4, SULT1E1, WLS, SFRP1, TUBB,
USB1, LYPD1, DCAF7, VASP, PLK2, CANT1, FBXL7, OCRL, SMARCA1, GJA1, SLC28A3, NMNAT2, IL1B, NAB1, ACTR2, SPANXB1, CXCL6, PDIA3, HS2ST1, SND1, RAC2, PODXL, CNTNAP1, MCC, CHSY1,
YWHAZ, COL9A3, WDR1, TUSC3, ADORA2B, PKHD1L1, SYT13, SUCO, REC8, GNB1, XPNPEP1, PTBP1P, TSPAN13, RP11-359E7.3, DRP2, PYCR1, COL4A5, AFAP1, SFXN1, IL1A, MBOAT2, LRRC59, PTPN9, CACNG7, PCDHAC2,
CLMB, PGAP1, ALDH1A3, SS18, RASSF7, PAWR, SLC7A1, PTPRH, FKBP1A, MSN, MFAP2, EFNA5, EZR, MAGED1, ATP13A3, TTYH3, RAB3C, PGM2, CSF3, RAI14, NIPSNAP1, PTPRJ, TRIM27, REG3G, LEPROTL1,
EFNB3, CFL1, MB21D2, SLITRK2, ADCYAP1, HOXB4, L3MBTL3, RAB11A, FXYD5, SERPIND1, PFN1, FDCSP, TFG, MMP16, NYNRIN, SGPL1, MEIS3, ZDHHC13, PGAM1, ZC3H12A, RYK, FBLIM1, CAP1, KIRREL1, PCDHA6,
C1QTNF1, KIAA1549L, GDF7, HMGN1, B3GALNT1, B4GALT1, ROBO1, FBXL21P, CRYGC, MTHFD1L, WNT2B, C1QL1, NUS1, ACTB, ZNF618, ELF4, ACTG1, ZNF697, MYO9B, CMTM4, CXCL3, WASF1, LL0XNC01-116E7.1, MTPN, HNRNPA1P33,
CDCP1, PACSIN2, IPO5P1, COL13A1, MTMR2, BTG3, WSB1, GLI2, HOOK1, NCCRP1, LUZP1, TNFRSF10B, FAM110C, RP11-53M11.5, AL034550.1, TRANK1, MARCKSL1, RHOC, FZD6, INSYN2B, ENTPD7, NACC1, RP13-685P2.7, SELENOT, TSPYL4,
FAM163A, MICAL2, EXT2, BHLHA15, BMAL2, UNC119, PCYOX1L, GNG11, SRSF9, ERCC2, DDOST, ADGRL1, SLC37A3, TRAF3, UBE2Z, TMED9, MARCHF4, ARCN1, MYEF2, PBX3, NOL4L, SERP1, PLEKHA8, DCTN5, LIF,
KIAA0753, SLC35D3, TAGLN3, ISY1-RAB43, OR7E161P, KRT8, TUBA1C, ZNF609, ARHGAP31, AGRN, RTL6, CACNA1G, EML4, CFAP144, TMTC2, KCTD10, HCG4, E2F3, SLC39A7, JPT2, CLSTN3, NPTN, KCTD15, PAPSS2, PRKCI,
SIPA1L1, RIMS3, DAW1, LRRC42, OTOS, CEMIP2, HNRNPK, HYI, SINHCAF, ZNF736P9Y, HSPA13, B4GALT4, KLF16, ERI1, SEPTIN2, LRRC55, CCDC177, SPTBN2, ARL5B, MYH10, UBP1, PDE10A, AK4, RP11-57B24.1, RFTN1,
ARPC1A, GRIN2D, MTCH1, AMMECR1, TMEM263, YKT6, SEC23B, ZNF300, SKA2, ITM2C, RAB3B, ACLY, APP, ITGB1, ACTR3, CYP2S1, NECTIN2, ENO1, MEX3C, ENTPD4, ARPC5, GANAB, CMTM6, XXYLT1, C3orf52

Transcription factor: WT1 (WT1 transcription factor)
